Organism: Homo sapiens
Source: Harmonizome dataset COMPARTMENTS Curated Protein Localization Evidence Scores
Set type: cellular component
Association: protein-cellular component associations by integrating evidence from manual literature curation
Measurement: association by literature curation

Genes (8):
FADD TRADD FAF1 CFLAR CASP8 FAS CASP10 RIPK1

Set: death-inducing signaling complex
A protein complex formed by the association of signaling proteins with a death receptor upon ligand binding. The complex includes procaspases and death domain-containing proteins in addition to the ligand-bound receptor, and may control the activation of caspases 8 and 10. (Gene Ontology, GO_0031264)
